Organism: Mus musculus
Source: Rat Genome Database disease ontology annotations
Evidence codes: IAGP association of genotype and phenotype; IMP mutant phenotype; ISO sequence orthology

Genes annotated directly (127):
- Dnmt3a (DNA methyltransferase 3A): ISO from CTD PMID:21102463
- Bpi (bactericidal permeablility increasing protein): ISO PMID:15758620
- Jak2 (Janus kinase 2): ISO PMID:22269120
- Pole (polymerase (DNA directed), epsilon): ISO from ClinVar PMID:25741868
- Duox2 (dual oxidase 2): ISO PMID:19759286
- Pgf (placental growth factor): ISO PMID:17980128
- Alox12 (arachidonate 12-lipoxygenase): ISO PMID:7679252
- Bach2 (BTB and CNC homology, basic leucine zipper transcription factor 2): ISO from CTD PMID:21102463
- Dok2 (docking protein 2): ISO from CTD PMID:36038634
- Ncf4 (neutrophil cytosolic factor 4): ISO from CTD PMID:17435756
- Gpbar1 (G protein-coupled bile acid receptor 1): ISO from CTD PMID:23566200
- Prkcq (protein kinase C, theta): ISO from ClinVar PMID:25741868
- Actb (actin, beta): ISO from ClinVar PMID:12325076
- Bglap (bone gamma carboxyglutamate protein): ISO PMID:21482072; ISO PMID:22535626
- Igf1 (insulin-like growth factor 1): ISO from CTD PMID:19751734
- Adipoq (adiponectin, C1Q and collagen domain containing): ISO PMID:16432373; ISO from CTD PMID:21829567
- Vipr1 (vasoactive intestinal peptide receptor 1): ISO PMID:17611633
- Kdr (kinase insert domain protein receptor): ISO PMID:19013462
- Tlr4 (toll-like receptor 4): ISO from CTD PMID:17914947
- Ifng (interferon gamma): ISO from CTD PMID:21829567; ISO PMID:28070144
- Mki67 (antigen identified by monoclonal antibody Ki 67): ISO PMID:21364546
- Gstt1 (glutathione S-transferase, theta 1): susceptibility, ISO PMID:17565649
- Mir21a (microRNA 21a): ISO PMID:25144570
- Alpi (alkaline phosphatase, intestinal): ISO PMID:22783049
- Nr1h4 (nuclear receptor subfamily 1, group H, member 4): ISO from CTD PMID:21829567
- Apoa4 (apolipoprotein A-IV): severity, ISO PMID:17206692
- F2 (coagulation factor II): ISO PMID:21593018
- Sis (sucrase isomaltase): ISO from ClinVar PMID:25741868
- Mlh1 (mutL homolog 1): ISO from ClinVar PMID:14871975
- Fcgr4 (Fc receptor, IgG, low affinity IV): treatment, ISO PMID:14987319
- Pbrm1 (polybromo 1): ISO PMID:28940253
- Scn5a (sodium channel, voltage-gated, type V, alpha): ISO from ClinVar PMID:17905336
- Ccl2 (C-C motif chemokine ligand 2): ISO from CTD PMID:21829567
- Cldn1 (claudin 1): ISO PMID:21748286
- Mbl2 (mannose-binding lectin (protein C) 2): susceptibility, ISO PMID:21702710
- Pikfyve (phosphoinositide kinase, FYVE type zinc finger containing): IAGP from MouseDO
- Ptafr (platelet-activating factor receptor): ISO from CTD PMID:36038634
- Il6 (interleukin 6): ISO from OMIM; ISO from CTD PMID:10700533
- Phox2b (paired-like homeobox 2b): ISO from CTD PMID:17435756
- Hgfac (hepatocyte growth factor activator): ISO from CTD PMID:36038634
- Nod2 (nucleotide-binding oligomerization domain containing 2): ISO from OMIM; ISO from CTD PMID:11385576; ISO from ClinVar PMID:11385576; 1 more | susceptibility, ISO PMID:11385576
- Tlr9 (toll-like receptor 9): ISO from CTD PMID:15236225
- Il10 (interleukin 10): IMP PMID:29899181; ISO from CTD PMID:21102463 | treatment, ISO PMID:11113068
- Hfe (homeostatic iron regulator): treatment, ISO PMID:27115882
- Ptpn22 (protein tyrosine phosphatase, non-receptor type 22 (lymphoid)): ISO PMID:18587394
- Gstm1 (glutathione S-transferase, mu 1): ISO PMID:26604430
- Smad3 (SMAD family member 3): ISO from CTD PMID:21102463
- Il23r (interleukin 23 receptor): ISO from CTD PMID:17068223 | susceptibility, ISO PMID:17068223
- Scnn1b (sodium channel, nonvoltage-gated 1 beta): ISO PMID:18355814
- H2-Ab1 (histocompatibility 2, class II antigen A, beta 1): ISO PMID:29358886
- Fmnl2 (formin-like 2): ISO from ClinVar
- Gpx1 (glutathione peroxidase 1): ISO PMID:20186929
- Tnfrsf1b (tumor necrosis factor receptor superfamily, member 1b): ISO PMID:21359923
- Fut2 (fucosyltransferase 2): ISO from CTD PMID:21102463; ISO PMID:28167958
- Fpr2 (formyl peptide receptor 2): ISO from CTD PMID:21659618
- Slc11a1 (solute carrier family 11 (proton-coupled divalent metal ion transporters), member 1): ISO PMID:11929588; ISO from CTD PMID:16059695; ISO PMID:16059695; 3 more
- Mir155 (microRNA 155): ISO PMID:29325325; ISO PMID:29668922; ISO PMID:30927737
- Ercc2 (excision repair cross-complementing rodent repair deficiency, complementation group 2): ISO from ClinVar PMID:18510924
- Mst1 (macrophage stimulating 1 (hepatocyte growth factor-like)): ISO from CTD PMID:18438406
- Scnn1a (sodium channel, nonvoltage-gated 1 alpha): ISO PMID:18355814
- Sell (selectin, lymphocyte): ISO PMID:19212205
- Tnfrsf1a (tumor necrosis factor receptor superfamily, member 1a): ISO PMID:21359923 | treatment, ISO PMID:22531889
- H2-Pa (histocompatibility 2, P region alpha locus): ISO PMID:12073072
- Lrrk2 (leucine-rich repeat kinase 2): ISO PMID:21983832
- Atg4c (autophagy related 4C, cysteine peptidase): ISO from CTD PMID:36038634
- Tnf (tumor necrosis factor): ISO from CTD PMID:10700533; ISO PMID:21359923 | treatment, ISO PMID:22531889
- Hps4 (HPS4, biogenesis of lysosomal organelles complex 3 subunit 2): ISO from ClinVar PMID:15108212
- Vtn (vitronectin): ISO from CTD PMID:19751734
- Aqp7 (aquaporin 7): severity, ISO PMID:15338270
- Fn1 (fibronectin 1): ISO from CTD PMID:19751734
- Nkx2-3 (NK2 homeobox 3): ISO from CTD PMID:17554261
- Tyk2 (tyrosine kinase 2): ISO from CTD PMID:21102463
- Gc (vitamin D binding protein): susceptibility, ISO PMID:21832969
- Pon1 (paraoxonase 1): ISO PMID:17664137
- Crp (C-reactive protein, pentraxin-related): ISO from CTD PMID:11339241 | severity, ISO PMID:22421709
- Plaur (plasminogen activator, urokinase receptor): ISO PMID:21114432
- Pparg (peroxisome proliferator activated receptor gamma): ISO from CTD PMID:21829567
- Slc22a5 (solute carrier family 22 (organic cation transporter), member 5): susceptibility, ISO PMID:15107849
- Esr2 (estrogen receptor 2 (beta)): disease progression, ISO PMID:21252046
- Il12b (interleukin 12b): ISO from CTD PMID:18438406
- Dennd1b (DENN domain containing 1B): ISO from CTD PMID:21102463
- Il10ra (interleukin 10 receptor, alpha): ISO from CTD PMID:36038634
- Cd40 (CD40 antigen): ISO PMID:20133813 | susceptibility, ISO PMID:20634952
- Psmd6 (proteasome (prosome, macropain) 26S subunit, non-ATPase, 6): ISO from ClinVar PMID:25741868
- Il2ra (interleukin 2 receptor, alpha chain): ISO from CTD PMID:21102463
- Fga (fibrinogen alpha chain): ISO PMID:19683480
- Il21r (interleukin 21 receptor): ISO PMID:22021194
- Ptpn2 (protein tyrosine phosphatase, non-receptor type 2): ISO from CTD PMID:17554261
- Cibar2 (CBY1 interacting BAR domain containing 2): ISO from CTD PMID:17435756
- Col6a3 (collagen, type VI, alpha 3): ISO PMID:32245981
- Thbd (thrombomodulin): ISO PMID:17557119
- Rela (Rela proto-oncogene, NFKB subunit): ISO from CTD PMID:36038634
- Irgm1 (immunity-related GTPase family M member 1): ISO from CTD PMID:17554261
- Dock8 (dedicator of cytokinesis 8): ISO from ClinVar PMID:25167861
- Nlrp3 (NLR family, pyrin domain containing 3): ISO from CTD PMID:19098911
- Pdlim5 (PDZ and LIM domain 5): ISO from CTD PMID:36038634
- Sdf2l1 (stromal cell-derived factor 2-like 1): ISO from CTD PMID:36038634
- Chrna7 (cholinergic receptor, nicotinic, alpha polypeptide 7): ISO PMID:27051591
- Ocln (occludin): ISO PMID:21748286
- Cog6 (component of oligomeric golgi complex 6): ISO from ClinVar PMID:25741868
- Vegfa (vascular endothelial growth factor A): ISO PMID:19013462
- Ugt1a1 (UDP glucuronosyltransferase 1 family, polypeptide A1): ISO PMID:22398043
- Ccr7 (C-C motif chemokine receptor 7): ISO from CTD PMID:36038634
- Atg16l1 (autophagy related 16 like 1): ISO from CTD PMID:17435756
- Birc3 (baculoviral IAP repeat-containing 3): ISO from ClinVar PMID:25741868
- Apln (apelin): ISO PMID:17391779
- Tnfsf15 (tumor necrosis factor (ligand) superfamily, member 15): ISO from CTD PMID:37156999
- Vdr (vitamin D (1,25-dihydroxyvitamin D3) receptor): ISO from GAD PMID:15118671
- F13a1 (coagulation factor XIII, A1 subunit): ISO PMID:7611208
- Icam1 (intercellular adhesion molecule 1): ISO PMID:15638228
- Lep (leptin): ISO from CTD PMID:21829567
- Ptgs2 (prostaglandin-endoperoxide synthase 2): ISO PMID:21763290
- Abcb1a (ATP-binding cassette, sub-family B member 1A): susceptibility, ISO PMID:15505619
- Stat3 (signal transducer and activator of transcription 3): ISO PMID:20109474; ISO PMID:22269120
- Prf1 (perforin 1 (pore forming protein)): ISO PMID:22021194
- Ccny (cyclin Y): ISO from CTD PMID:18438405
- Pon3 (paraoxonase 3): ISO PMID:17664137
- Hspa1l (heat shock protein 1-like): ISO from ClinVar PMID:28126021
- Tcf7 (transcription factor 7, T cell specific): ISO from CTD PMID:24994854
- Mthfr (methylenetetrahydrofolate reductase): ISO from CTD PMID:28002332
- Tagap (T cell activation Rho GTPase activating protein): ISO from CTD PMID:21102463
- Madcam1 (mucosal vascular addressin cell adhesion molecule 1): ISO PMID:11703369
- H2-Eb1 (histocompatibility 2, class II antigen E beta): ISO from CTD PMID:25559196
- Fgf7 (fibroblast growth factor 7): ISO PMID:9358773
- Fcgr3 (Fc receptor, IgG, low affinity III): susceptibility, ISO PMID:20848524
- Ppara (peroxisome proliferator activated receptor alpha): ISO from CTD PMID:21829567
- Efs (embryonal Fyn-associated substrate): IAGP from MouseDO

Shown not to apply (2):
- Slc11a1 : no association, ISO PMID:15757519; ISO PMID:17385031
- Nod2 : no association, ISO PMID:21155887

Further genes annotated to more specific terms (8):
Ccr2 Ccr3 Cd80 Cyp3a13 Il17a Itgam P2rx7 Tlr2

Disease: Crohn's disease
An intestinal disease that involves inflammation located in intestine.
Identifier: DOID:8778
Synonyms: Crohn's disease of colon; Crohn's disease of large bowel; Crohn's enteritis; Crohn disease; Crohns disease; granulomatous colitis
Parent terms: is a inflammatory bowel disease
Child terms with annotated genes: ileitis (9); Pediatric Crohn's Disease (4)
